pyrimidine-specific mismatch base pair DNA N-glycosylase activity
Schizosaccharomyces pombe, Gene Ontology annotations

Catalysis of the removal of mismatched pyrimidine bases in DNA. Enzymes with this activity recognize and remove pyrimidines present in mismatches by cleaving the N-C1' glycosidic bond between the target damaged DNA base and the deoxyribose sugar. The reaction releases a free base and leaves an apyrimidinic (AP) site.

Identifier: GO:0008263
Synonyms: G/T-mismatch-specific thymine-DNA glycosylase activity
Parent terms: is a mismatch base pair DNA N-glycosylase activity
Aspect: molecular function
Evidence codes: IBA biological aspect of ancestor

Genes annotated directly (1):
- thp1 (uracil DNA N-glycosylase Thp1): enables, IBA
